GO term: positive regulation of toll-like receptor 3 signaling pathway
Species: Rattus norvegicus
Database: Gene Ontology annotations
Description: Any process that activates or increases the frequency, rate, or extent of toll-like receptor 3 signaling pathway.
Identifier: GO:0034141
Synonyms: positive regulation of TLR3 signaling pathway; positive regulation of toll-like receptor 3 signalling pathway
Parent terms: is a regulation of toll-like receptor 3 signaling pathway; is a positive regulation of pattern recognition receptor signaling pathway; is a positive regulation of intracellular signal transduction
Regulates: positively regulates toll-like receptor 3 signaling pathway
Aspect: biological process
Evidence codes: IBA biological aspect of ancestor; IEA electronic annotation; ISO sequence orthology

Genes annotated directly (6):
- F2rl1 (F2R like trypsin receptor 1): involved in, IEA; ISO
- Wdfy1 (WD repeat and FYVE domain containing 1): involved in, IBA; IEA; ISO
- Peli1 (pellino E3 ubiquitin protein ligase 1): acts upstream of or within, ISO
- Tirap (TIR domain containing adaptor protein): involved in, ISO
- Ptpn22 (protein tyrosine phosphatase, non-receptor type 22): involved in, ISO
- Trim3 (tripartite motif-containing 3): involved in, ISO
